Organism: Schizosaccharomyces pombe
Source: PomBase single-locus phenotype annotations

Genes whose perturbation gives this phenotype (3):
- cut11 (spindle pole body docking protein Cut11): cut11-1 (amino_acid_mutation, Not assayed or wild type, microscopy) PMID:19487457
- cut12 (protein Cut12): cut12-1 (partial_amino_acid_deletion, Not assayed or wild type, microscopy) PMID:19487457
- brr6 (nuclear envelope protein Brr6/Brl1): brr6.ts8 (amino_acid_mutation, Not assayed or wild type, microscopy) PMID:22042620

Phenotype: abolished new mitotic spindle pole body insertion into nuclear envelope
A cellular process phenotype observed in the vegetative growth phase of the life cycle in which the insertion of the newly assembled spindle pole body into the nuclear envelope does not occur.
Identifier: FYPO:0007426
Synonyms: abnormal establishment of old mitotic spindle pole body localization to nuclear envelope; abolished new mitotic SPB insertion into nuclear envelope; abolished new mitotic spindle pole body insertion into nuclear envelope during vegetative growth
Parent terms: is a abnormal mitotic spindle pole body insertion into nuclear envelope
